Organism: Mus musculus
Source: TFLink, small-scale evidence

Targets (1):
- Runx2 (runt related transcription factor 2): inferred by curator [TRRUST]; PMID 29087512, 21890638

Transcription factor: Hmgb2 (high mobility group box 2)
